# cyclic GMP

Organism: Homo sapiens
Source: Probes & Drugs

Targets (7):
- HCN2 (hyperpolarization activated cyclic nucleotide gated potassium and sodium channel 2): agonist; biochemical pActivity 5.2
- CNGA2 (cyclic nucleotide gated channel subunit alpha 2): agonist; biochemical pActivity 5.68
- CNGA1 (cyclic nucleotide gated channel subunit alpha 1): agonist; biochemical pActivity 4.14
- CNGA3 (cyclic nucleotide gated channel subunit alpha 3): agonist; biochemical pActivity 5.16
- PDE3B (phosphodiesterase 3B): biochemical pActivity 7.0
- PDE2A (phosphodiesterase 2A): activator, inhibitor
- PDE3A (phosphodiesterase 3A): biochemical pActivity 5.62
